Organism: Mus musculus
Source: MSigDB 2026.2.Mm, Mammalian Phenotype Ontology

Members (5):
Gfi1, Stx11, Stat1, Prf1, Rab27a

Set: MP_ABNORMAL_NK_CELL_DEGRANULATION
anomaly in the exocytosis of secretory granules containing preformed mediators, such as perforin and granzyme, from NK cells
Exact source: MP:0008790
